Organism: Mus musculus
Source: Mouse Genome Informatics, Mammalian Phenotype annotations of single-gene genotypes

Genes whose perturbation gives this phenotype (12):
- Crm (cream): Crm/Y; Crm/Crm<+>; Crm/Crm; 6 more
- a (nonagouti): A<sy>/A<sy>; A<sy>/a; A<y>/A PMID:18172198; 9 more
- Sox2 (SRY (sex determining region Y)-box 2): Sox2<ysb>/Sox2<ysb> PMID:12036291; Sox2<ysb>/Sox2<+> PMID:12036291; Sox2<lcc>/Sox2<ysb> PMID:12036291; 2 more
- gdn (golden): gdn/gdn PMID:3164745
- Mc1r (melanocortin 1 receptor): Mc1r<e-J>/Mc1r<e-J> PMID:18715234; Mc1r<taw>/Mc1r<taw> PMID:15653560; Mc1r<taw>/Mc1r<e> PMID:10374067; 2 more
- Pomc (pro-opiomelanocortin-alpha): Pomc<tm2Ute>/Pomc<tm2Ute> PMID:10470087
- Elovl3 (ELOVL fatty acid elongase 3): Elovl3<burf>/Elovl3<burf>
- Eda (ectodysplasin-A): Eda<Ta-6J>/Y PMID:14506134
- hubb (hyper-unconjugated bilirubinemia): hubb/hubb PMID:4086788
- Ace2 (angiotensin converting enzyme 2): Ace2<tm1Lex>/Ace2<tm1Lex>; Ace2<tm1Lex>/Y
- Oca2 (oculocutaneous albinism II): Oca2<p-cas>/Oca2<p-cas> PMID:8575552
- Mitf (melanogenesis associated transcription factor): Mitf<Mi-wh>/Mitf<mi-sp>

Phenotype: yellow coat color
amount and distribution of yellow pigment (phaeomelanin) relative to black or brown pigment (eumelanin) is maximally increased in agouti hair
Identifier: MP:0003136
Synonyms: yellow coat colour
Parent terms: is a abnormal agouti pigmentation
